Organism: Sus scrofa
Source: Gene Ontology annotations
Aspect: molecular function
Evidence codes: IBA biological aspect of ancestor; IEA electronic annotation

Genes annotated directly (1):
- MGMT (O-6-methylguanine-DNA methyltransferase): enables, IEA; IBA

GO term: methylated-DNA-[protein]-cysteine S-methyltransferase activity
Catalysis of the reaction: DNA (containing 6-O-methylguanine) + (protein)-L-cysteine = DNA (without 6-O-methylguanine) + protein S-methyl-L-cysteine.
Identifier: GO:0003908
Synonyms: DNA-6-O-methylguanine:[protein]-L-cysteine S-methyltransferase activity; MGMT
Parent terms: is a S-methyltransferase activity; is a protein methyltransferase activity
